Transcription factor: PAX2 (paired box 2)
Species: Homo sapiens
Database: ChEA3 tissue library, cervix
Content: genes co-expressed with the factor in samples of this tissue

Co-expressed genes (300):
SOX2, HSPA1B, KLHDC8A, KIF1A, MMRN1, HMX1, MAGEA4, KISS1R, MRPS36P5, NF1P8, DCDC2, SEMA3D, AC133551.1, SLC8A2, NALF2, CUX2, CA8, GRID2, TMEM179, PRRT4, MKNK2P1, RP11-47A17.2, RGS4, TP53TG3F, TP53TG3GP,
SYT3, RP11-510P12.1, OTOL1, RNASEH1P1, GATA4, AC243734.1, RP11-191H23.1, KIF5A, TINAG, GABRD, RP11-536C10.17, TP53TG3C, HCRTR2, RP11-15H7.2, DEFB134, RAB39B, SUMO1P1, SOX8, KAAG1, RP11-364B14.3, PPP1R1A, PALM3, AC092013.1, CAMKV, TBC1D3P1,
BEND4, GS1-600G8.4, TUBB2B, CYP1D1P, CACNG7, NLRP4, NF1P10, RP11-129H15.1, MED15P8, RP11-432M8.17, RP5-1033K19.2, GLDC, TMEM183AP1, RP5-961K14.1, C2orf69P1, LIN28B, SP3P, CCDC63, CLUHP4, SNCB, ZNF705G, ZSCAN1, CDRT15P10, PIANP, TMEM88,
KCNH2, TUBB4A, SPRY1, HMGB3P18, NR5A2, SPMIP2, OR8A1, NMS, USP44, RP11-404K5.1, DNAJB1, IGLON5, SCG2, PARP1P2, MYOZ2, RP11-436H11.1, ZNF280A, CARD18, TGIF2LX, HOXD1, KIF5C, OLIG2, SEMA3E, TOX, DASS-161H22.6,
CACNA2D2, TRIM48, ENTREP2, LINGO1, CBLN1, SYN1, ATXN3L, PPM1E, PRR36, DSCR4, ISYNA1, GNAT3, CTNNA3, RP11-261B23.1, PAX3, MLLT10P2, MAGEA10, SRXN1, XXBAC-BPG32J3.22, SCAMP5, ADGRG6, KCNQ2, TRIML1, RP11-746M1.2, ERHP2,
IGHV2OR16-5, LY6H, MEIOB, MAGEA5P, EFNB3, CES5AP1, HTR6, ACTL6B, NF1P7, ADAM2, GJA3, PHF21B, RNF128, RP11-536C10.20, ZNF705D, CCT7P2, MAB21L2, CDH18, SLC32A1, TP53TG3B, HBQ1, PCSK1N, RPE65, RP11-257I8.1, CCDC140,
CTD-2319I12.9, CLUHP5, SOCS5P5, DRD5P2, DPP3P2, ZNF705CP, SOSTDC1, NKAIN1P1, REEP2, DUX4L19, ERBB4, PHLPP1, COL26A1, NKX2-5, TATDN2P3, ELOCP18, AC104073.1, MAGEC1, HSPA1A, PM20D1, LRRC53, RP1-186E20.1, FGFR3P5, REG3G, MAGEA2,
NPPC, RP11-165D20.1, VAX1, CH17-13I23.1, NKAIN1, ACTG1P22, LRRC3B, ADGRB1, PANX3, APBB2, RNASEH1P2, RP11-554D14.2, RP11-763B22.7, UBC, ADAM18, PDE4DIPP1, C2orf72, CNN2, RARRES2P6, SLC25A5P7, CRMP1, AC136612.1, GPC4, OLFM3, PNMA8A,
CH507-236L23.2, CH507-338C24.2, RP11-178C3.8, KCNC3, GTSF1, TRIM49D2, FBLL1, CT476828.21, CT476828.5, RP11-81H14.4, FOXG1, RP11-554D14.4, NEBL, LDHBP3, GPC3, DRD5, CFAP77, SCGB3A2, MRPL9P1, DPYSL5, OTX2, ATP1A3, DIRAS1, UQCRFS1P3, GNAQP1,
AC009477.7, MLIP, MGAT3, PDZD4, ZNF849P, RP11-673C5.1, GAP43, CEND1, HMOX1, MAP3K14, RAPGEF2, POM121L2, CYP26A1, CCDC92B, PALD1, HSP90AA1, CITED1, NMBR, RSPH14, GAGE10, ARL4A, CADM2, GP1BB, VAX2, RPL5P20,
FAM90A7, NR2E1, DLGAP3, BARX2, OR8Q1P, HHIP, KIRREL2, NID1, NCOR1P3, UCHL1, ANKRD1, BTG4, ALDH4A1, RAB6B, OR8A2P, DDX11L16, CHRNA4, RP11-432M8.12, RP11-609L23.2, AF146191.6, RFPL4B, EMID1, DKKL1, TCF15, SP9,
TUBB3, DNAJA1P5, SLC7A3, CLIC4P3, MYOD1, DUSP15, MED12L, RIMS3, ERICH5, KCNC1, ATP5PBP7, MGARP, TTBK1, LA16C-60G3.6, HSPA8, OR2H2, AC004159.1, RP11-1134I14.4, FOXO1B, RPL23AP80, CNGA4, CCDC106, KB-1582A10.2, KRTAP5-6, PRAMEF12
